# fibula

Organism: Homo sapiens
Source: Harmonizome dataset TISSUES Text-mining Tissue Protein Expression Evidence Scores
Set type: tissue
Association: protein-tissue associations from automated text-mining of biomedical literature
Measurement: association by text-mining

The outer and smaller of the two bones of the leg, which articulates proximally with the tibia and distally is joined to the tibia in a syndesmosis. (BRENDA Tissue and Enzyme Source Ontology, BTO_0002346)

Genes (130):
HOXC11, MFF, HOXD11, CFL1, ISM2, SHOX, HOXD12, CTXN1, SCAND1, EVI5, AFF3, TBX4, CYP4V2, CLEC3A, CLEC2B, CLEC10A, NF1, NOTCH2NLA, NOTCH2, ISM1, SMOC1, IFITM5, AMER1, PITX1, RCE1,
IRX5, PTH, HOXD13, MT4, SMC1A, FGFR3, TFE3, PAPSS2, PFN2, FBL, TES, ETFDH, SPART, SUGP1, PRG4, EXT1, FBLL1, TRPC4AP, EPB41L1, IRX1, ZP2, LEMD3, ALPG, IRX6, ALPL,
ALPP, COL1A1, SHH, GLI3, MSTN, SMC3, NIPBL, CAPN15, SLC22A5, HGD, NDUFS2, IRX3, TRPS1, ZC3H12D, MRPL49, BMP2, BGLAP, PAX1, HDAC8, EXT2, NOTCH1, COL2A1, DPYSL5, HOXA11, MEGF6,
BLOC1S6, BMPR1B, RAD21, BCS1L, CA10, GDF5, HBA1, CYS1, TP73, HBA2, HHAT, FGF4, FLNB, FABP6, SOX5, ASRGL1, WIPF2, CD34, IBSP, EXTL3, PAX9, NOVA2, PIN1, BMP2K, CPN1,
WNT7A, SLC7A11, FBN2, CD68, TBX5, TNFRSF11A, WARS1, SERPINB3, ZFPM1, SCX, HEY1, COL6A1, CD99, FLNC, IFT122, CRP, HOXA9, ENO2, PRKAR1A, ASPSCR1, ADO, LAX1, PER3, IGF1, CALCA,
ALLC, UBE2K, ACTA1, PPT1, PTHLH
